Structure: distal early tubule
Species: Danio rerio
Database: Alliance of Genome Resources curated wild-type expression
Description: Portion of the renal tubule which is just posterior to the proximal straight tubule.
Identifier: ZFA:0005293
Synonyms: distal early tubules
Parent terms: is a renal duct; part of renal tubule
Aspect: zebrafish anatomy

Genes expressed here (2):
- clcnk (chloride voltage-gated channel K): (Adult, RNA in situ) PMID:25145398
- slc12a1 (solute carrier family 12 member 1): (Adult, RNA in situ) PMID:25145398
